Gene list: PMC7825356-8844261.f3.docx-53-TP73 TP73
Species: Homo sapiens
Database: Enrichr library Rummagene transcription factors
Study: PMC7825356
Set type: gene sets mined from supplementary tables of open-access papers
Resource: https://rummagene.com/

Genes (51):
- APOOL (apolipoprotein O like)
- PTGR3 (prostaglandin reductase 3)
- ZSWIM4 (zinc finger SWIM-type containing 4)
- SIT1 (signaling threshold regulating transmembrane adaptor 1)
- UBE2D3 (ubiquitin conjugating enzyme E2 D3)
- RRP1B (ribosomal RNA processing 1B)
- AP5B1 (adaptor related protein complex 5 subunit beta 1)
- H2BC13 (H2B clustered histone 13)
- MGAT5 (alpha-1,6-mannosylglycoprotein 6-beta-N-acetylglucosaminyltransferase)
- MYH9 (myosin heavy chain 9)
- PHIP (PHIP subunit of CUL4-Ring ligase complex)
- B4GALT4 (beta-1,4-galactosyltransferase 4)
- MARK4 (microtubule affinity regulating kinase 4)
- ABI3 (ABI family member 3)
- SHROOM4 (shroom family member 4)
- SZRD1 (SUZ RNA binding domain containing 1)
- DGKI (diacylglycerol kinase iota)
- PHETA1 (PH domain containing endocytic trafficking adaptor 1)
- VASH1 (vasohibin 1)
- WDR13 (WD repeat domain 13)
- RNF41 (ring finger protein 41)
- PITPNA (phosphatidylinositol transfer protein alpha)
- GPR63 (G protein-coupled receptor 63)
- ZIC4 (Zic family zinc finger 4)
- UBE2H (ubiquitin conjugating enzyme E2 H)
- MEX3A (mex-3 RNA binding family member A)
- SYT1 (synaptotagmin 1)
- SEMA6C (semaphorin 6C)
- ALPK3 (alpha kinase 3)
- CLPB (ClpB family mitochondrial disaggregase)
- GPR135 (G protein-coupled receptor 135)
- PLXNA2 (plexin A2)
- RPL10A (ribosomal protein L10a)
- HEYL (hes related family bHLH transcription factor with YRPW motif like)
- FOXK1 (forkhead box K1)
- AXL (AXL receptor tyrosine kinase)
- H2BC11 (H2B clustered histone 11)
- FZD7 (frizzled class receptor 7)
- EVC (EvC ciliary complex subunit 1)
- CALR (calreticulin)
- SGSM1 (small G protein signaling modulator 1)
- GALNT13 (polypeptide N-acetylgalactosaminyltransferase 13)
- MBD3 (methyl-CpG binding domain protein 3)
- MCFD2 (multiple coagulation factor deficiency 2, ER cargo receptor complex subunit)
- CSNK1G2 (casein kinase 1 gamma 2)
- TEX22 (testis expressed 22)
- ZNF641 (zinc finger protein 641)
- DEPDC1 (DEP domain containing 1)
- N4BP3 (NEDD4 binding protein 3)
- PDHA1 (pyruvate dehydrogenase E1 subunit alpha 1)
- COL4A1 (collagen type IV alpha 1 chain)
